respiratory system disease
Caenorhabditis elegans, Alliance of Genome Resources disease annotations

A disease of anatomical entity that located in the respiratory system which extends from the nasal sinuses to the diaphragm.

Identifier: DOID:1579
Synonyms: respiratory disease; respiratory system diseases
Parent terms: is a thoracic disease
Child terms with annotated genes: lower respiratory tract disease (868); respiratory allergy (259); asphyxia neonatorum (11); tracheal disease (20); influenza (14); Ciliary Motility Disorders (11); Respiratory Tract Fistula (16); Respiratory Tract Neoplasms (469); Respiration Disorders (120); Respiratory System Abnormalities (5); Respiratory Tract Infections (184); upper respiratory tract disease (237)
Further genes annotated only to more specific terms: 908
Evidence codes: IEA electronic annotation

Associated genes (25):
- acn-1 (Inactive angiotensin-converting enzyme-related protein): implicated via orthology, IEA based on ACE (Hsa)
- C45B11.6 (Epoxide hydrolase): implicated via orthology, IEA based on EPHX1 (Hsa)
- cls-1 (Protein CLASP-1): implicated via orthology, IEA based on CLASP1 (Hsa)
- cls-2 (Protein CLASP-2;TOG domain-containing protein): implicated via orthology, IEA based on CLASP1 (Hsa)
- cls-3 (Protein CLASP-3): implicated via orthology, IEA based on CLASP1 (Hsa)
- daf-12 (Nuclear hormone receptor HR3;Nuclear hormone receptor family member daf-12): implicated via orthology, IEA based on VDR (Hsa)
- elt-1 (GATA-type domain-containing protein;Transcription factor elt-1): marker via orthology, IEA based on GATA1 (Hsa)
- F56A4.3 (GST N-terminal domain-containing protein): implicated via orthology, IEA based on GSTP1 (Hsa)
- F56A4.4 (GST N-terminal domain-containing protein): implicated via orthology, IEA based on GSTP1 (Hsa)
- gst-1 (Glutathione S-transferase P): implicated via orthology, IEA based on GSTP1 (Hsa)
- gst-10 (Glutathione S-transferase P 10;glutathione transferase): implicated via orthology, IEA based on GSTP1 (Hsa)
- gst-23 (Glutathione S-transferase): implicated via orthology, IEA based on GSTP1 (Hsa)
- gst-25 (Glutathione S-transferase): implicated via orthology, IEA based on GSTP1 (Hsa)
- gst-41 (glutathione transferase): implicated via orthology, IEA based on GSTP1 (Hsa)
- nep-2 (Neprilysin-2): implicated via orthology, IEA based on MME (Hsa)
- nhr-48 (Nuclear hormone receptor family member nhr-48;Nuclear receptor domain-containing protein): implicated via orthology, IEA based on VDR (Hsa)
- ocr-1 (ANK_REP_REGION domain-containing protein;Ion transport domain-containing protein): implicated via orthology, IEA based on Trpv1 (Rno)
- ocr-4 (Ion transport domain-containing protein): implicated via orthology, IEA based on Trpv1 (Rno)
- osm-9 (Ion transport domain-containing protein): implicated via orthology, IEA based on Trpv1 (Rno)
- tdp-1 (Tar DNA-binding protein homolog 1): implicated via orthology, IEA based on Tardbp (Rno)
- tkr-2 (G-protein coupled receptors family 1 profile domain-containing protein): implicated via orthology, IEA based on TACR2 (Hsa)
- tph-1 (Biopterin-dependent aromatic amino acid hydroxylase family profile domain-containing protein): implicated via orthology, IEA based on Tph2 (Rno)
- trpa-1 (Ion transport domain-containing protein;Transient receptor potential cation channel subfamily A member 1 homolog): implicated via orthology, IEA based on Trpa1 (Rno)
- W01A11.1 (Epoxide hydrolase;Microsomal epoxide hydrolase): implicated via orthology, IEA based on EPHX1 (Hsa)
- Y45G12C.3 (GST N-terminal domain-containing protein): implicated via orthology, IEA based on GSTP1 (Hsa)
